microRNA set: dendrite arborization (GO:0140059)
Species: Mus musculus
Database: miEAA, GO Annotations indirect mature

microRNAs (32):
- mmu-miR-124-3p
- mmu-miR-128-3p
- mmu-miR-130a-3p
- mmu-miR-130b-3p
- mmu-miR-136-5p
- mmu-miR-143-3p
- mmu-miR-148a-3p
- mmu-miR-148b-3p
- mmu-miR-152-3p
- mmu-miR-15a-5p
- mmu-miR-19a-3p
- mmu-miR-19b-3p
- mmu-miR-298-5p
- mmu-miR-301a-3p
- mmu-miR-301b-3p
- mmu-miR-3076-3p
- mmu-miR-326-3p
- mmu-miR-327
- mmu-miR-330-5p
- mmu-miR-340-5p
- mmu-miR-466f-3p
- mmu-miR-466q
- mmu-miR-467f
- mmu-miR-539-5p
- mmu-miR-666-3p
- mmu-miR-669c-3p
- mmu-miR-669f-3p
- mmu-miR-672-3p
- mmu-miR-692
- mmu-miR-706
- mmu-miR-709
- mmu-miR-7b-5p
